Factor: SSU72 (SSU72 homolog, RNA polymerase II CTD phosphatase) (part 2 of 3)
Species: Homo sapiens
Database: GTRD 20.06
Method: at least one ChIP-seq meta-cluster of the factor in the promoter, -1000 to +100 bp from the transcription start site

Bound genes, continued:
INTS6L, CCNL1, TUNAR, TRAP1, PPM1D, ACBD7, TLE6, PTP4A1, DDX46, ALKBH8, PCNX2, MSH5-SAPCD1, ENSG00000272146, WEE1, SFR1, DOT1L, FERMT1, CDC73, ENSG00000256950, DAZL, ACP2, ENSG00000272647, GNAO1, ALKBH3, RMP24,
AC020765.2, AC008608.2, RNA5SP492, TAF4, NEK9, IKZF3, TOMM40, PPP2R5D, DHCR7, LINC00664, CORO2A, DNER, SCAMP4, AL512625.2, PRKD2, BRAP, ZNF561-AS1, SYTL2, TP53RK, ERCC3, HCN4, CUEDC2, SNHG17, SNAI3, CTPS1,
UNC119, RNF207, EIF5B, KIAA2013, SMC1B, ENSG00000228798, SPRED2, AL512506.1, CIAPIN1, AC008808.2, ENSG00000258677, TBL1X, CRB3, SHKBP1, ENSG00000268620, UBR4, RNU6-1160P, ZNF510, RIDA, ATAD3B, AMZ2P1, LAPTM4A, AF129075.2, SIGMAR1, CBLN2,
LINC02800, RPL36AP48, ATP1B3, SPATA7, HSD17B14, RPL21P25, IDE, ENSG00000280394, AC092675.1, PAMR1, ZNF248, PIP5K1A, HSPA12A-AS1, SP7, LINC02473, MPV17L2, AC010729.2, AC009509.2, ENSG00000234784, CPZ, ENSG00000164053, MIR3189, LARP7, KANSL1, STK11IP,
PTOV1-AS1, SLX9, ENSG00000231188, NAP1L1, AC109809.1, LGR4, LINC02615, ARF4, ETS1-AS1, GOSR2, GNAT2, NSFL1C, ADAP2, ENSG00000259577, LINC02633, AC073071.1, ENSG00000279069, TTC31, RGS4, NOG, PRLR, ROR1, CCNDBP1, TUBG2, CROCCP2,
MAZ, ENSG00000258230, SUPT5H, H3P41, FBXO2, ALG13, EGLN1, ENOSF1, AC011352.3, NDUFA9, DDX55, TSN, FAXDC2, SKIDA1, GPATCH3, MAF1, FBXL12, INTS6, ABHD5, GLOD4, ENSG00000267322, LINC02453, ENSG00000228350, STAMBP, SLC9B1,
ZFP62, ENSG00000258740, GSTZ1, ERBIN, UBE4B, PLXNB1, ENSG00000144785, ATP6V0A1, GNG5, ACVR1C, TRIM23, AQR, FOXA3, HEY2, ARFGEF3, BX284668.6, LINC03011, HLA-F, MORC2, FAM222A, OVOL2, LINC00690, C4orf51, WFDC3, SFPQP1,
EIF4E1B, AVEN, CDC25C, SERINC1, KCP, LINC02026, LOC100422497, ZNF174, LRRTM3, MRPL36, FNTA, MIR670, CD52, CPEB3, CDYL-AS1, EMP2, SMIM14, YARS1, ENSG00000206417, SNRNP48, TBCC, SLCO3A1, RNU6-282P, DNMT3A, MIR4754,
CTNNA2, TMEM114, SDK2, PCBP2, MAGOHB, RPL13, SELENOP, USP9X, LOC107984948, ZNF562, NUP107, ZNF114, ENSG00000244513, CAPNS1, MSC-AS1, RNU4-9P, SNAI3-AS1, AGER, HELZ, ENSG00000120709, FAM13A, ARID2, MIR6508, AP001160.3, NUDT13,
DDX3Y, EIF5, HSPA4, DNAJC30, FGF10, SPOCK2, HTD2, SLC6A9, ELMO1, SEPTIN7P2, SREBF1, SLC25A36, CDK9, ENSG00000244265, EXOC7, DNMBP, MAT2B, PRKN, FAM174C, ZBTB14, AC026620.1, ENSG00000243440, CYP4B1, ZNF443, PPP2CB,
COMMD10, ALDH1A1, WAC, KDELR3, UBE2Q2, PSMB5, MIR106AHG, TOR2A, TLE4, ZNF30, ENSG00000256725, AL035420.3, KLHDC4, ENSG00000283142, GAK, ZNF813, MAST2, OSGIN1, GPX1, MYCBP2, ENSG00000234232, CLEC2L, MATCAP2, ENSG00000261215, WARS1P1,
CADM1, ZNF286A, ENSG00000148362, LRFN2, CEP70, GID8, ENSG00000197943, SEC23B, CCDC121, ENSG00000254591, BTBD19, SLC44A3-AS1, ZNF500, HRG, LINC02961, AC005692.2, AC124016.2, USP28, MPP1, LARP4, ENSG00000120341, FBXW11, H2AC6, NCBP2, LINC01569,
PADI2, COLQ, ISCU, E2F5, VLDLR-AS1, KHNYN, LAMP5, ZNF559, DNAH12, KDELR2, USP3, NRBF2, CACHD1, GRAMD2A, H3P9, RABGEF1, KLHL14, FOXO3, RBM22, ENO1-AS1, LBHD1, FRMD3, TMEM97, ENSG00000230105, AP002856.2,
MAN1C1, GJC1, EBPL, LOC101927687, ZNHIT6, EIF2D, ZNF224, KANSL3, KLHL10, AC114803.1, MRPL4, SNX15, ENSG00000250068, LINC02236, PPFIBP2, GALK1, PMS1, CNPY3, PLSCR4, MIR302C, FBXO9, PLAAT5, CD247, TMEM123, TMEM63B,
EGFR, B4GALT4, MXRA8, C6orf141, OCA2, TBC1D15, MYOM1, APPL1, YTHDC2, PLEKHA8, CD83P1, ENSG00000261348, ALG10, ITPRIPL1, MRPL20, ENSG00000232046, RNVU1-3, PRDM8, AC012557.1, PTPRU, VGF, MAGOH-DT, PPM1J, RNU6-1103P, MEF2C,
AL592494.2, LINC03021, MLX, LMNTD2, ECE1, TMEM106C, GLRX3P1, SLC46A1, NMT1, RBM25, LINC02408, LINC02104, CDK12, FANCA, FAM117A, YIPF3, BMP2K, AC003009.1, ENSG00000255790, AL392172.1, SBNO1, SUPT20H, EEF1A1P45, AC106864.1, L2HGDH,
ENSG00000282718, WNK1, ENSG00000151611, PSEN1, NEUROD1, GUK1, GIGYF2, C1orf52, MKRN2, TUFM, GALK2, TANGO2, ZFAND3-DT, CSTF2T, UTP3, ZNF655, SDCBP, ZNF232-AS1, ZPBP, RNF20, AFF4, RBM15, CRCP, RPL35A, ENSG00000225387,
ENSG00000188707, CXCL12, MOXD1, C14orf39, Z98752.4, KLHL4, ENSG00000230290, DDR1, MICB, ABCB7, FAM174A-DT, RTN4, OLA1, SLIT2, TRIP12, MELTF-AS1, STIM1, TMEM65, ENSG00000228261, TRAPPC1, PDE4A, PCYT1B, NAXE, POLR1F, RPL21P112,
XIAP, SAP18P1, MT-TE, RALGAPB, RWDD3-DT, LINC01762, MAP1A, SYT12, RNU6-1250P, TAGLN3, ENSG00000267325, MEGF9, PPFIA2, RN7SL521P, BOD1, PSCA, SNRNP35, ENSG00000268892, LINC02965, TIMM8B, KICS2, MALT1, PCDH10-DT, MOGS, CYP2B6,
ZNF598, ENSG00000253320, DNAJA2, WIZ, TBC1D9, ATL2, KIF11, NMNAT1, ENSG00000250602, CBY1, SNHG21, DSE, RNF38, MYL11, ENSG00000270876, UTP4, FAM131C, SERPINI1, AL161756.1, ENSG00000270980, UBIAD1, EAF1, UBE3D, BCAS4, ZNF572,
ENSG00000254066, CYP2U1, ZEB2, WNT1, LOC105373974, SUPT7L, ARHGEF28, CCER1, TRBV8-1, CHKA, DNAJC18, LAMTOR3, TRAM2, TRPV3, FXYD3, SEC61A1, AC245014.1, CBX7, CEACAM16-AS1, MPZL2, LOC100130357, SCAND3, EEF2K, RANBP2, PNPLA8,
TOM1, LOC127814295, ENSG00000236347, RNVU1-23, H2BC14, PIGL, AC090607.5, ENSG00000274823, PKNOX1, ALKBH2, NPL, CHMP7, PRPF40A, SCN1B, KLHL32, AC007881.3, RUNX1T1, FAF2, FBXW9, RPS19BP1, SCARF2, ENSG00000246323, OPLAH, ADAM33, BICRAL,
ENSG00000239539, ISCA2, NRG2, PSKH1, ENSG00000235166, C12orf43, AUP1, NEK7, ZNF688, ZNF384, ENSG00000262583, GGT7, MBD3, LINC03235, AL110115.2, CIB2, UQCC3, CCDC33-AS1, ARFIP1, HSPD1, ENSG00000269107, MAPK8IP3, NECAB3, ENSG00000255900, SUDS3,
GAS7, KNG1, ENSG00000228265, ALG8, HGH1, SLC38A4-AS1, DLX5, MPST, RNASEH2A, MPND, RERG, CRACR2B, ENSG00000274322, AP001107.2, AC110058.1, HLF, RN7SL1, ENDOU, GTF3C5, NBR2, PHF14, ARHGEF37, ENSG00000246250, MMP16, DBNDD1,
NUP88, ANKRD39, HBP1, FAM161B, NDUFS3, COL19A1, AC021231.1, GOLPH3L, SMG7, THOC6, DELE1, VAMP1, PSMD14-DT, ENSG00000256448, ENSG00000255533, NUF2, USP40, FANCE, XPC, MAP3K10, UCHL1-DT, ENSG00000271853, OSGIN2, DSC2, ZNF878,
RNU5E-4P, ZCCHC7, RELA, HPS4, RNF214, DAG1, ENSG00000226954, RPS7P3, PLEKHA6, LRMDA, IRF2BP1, FOXA1, JPH1, RHOBTB2-AS1, PRDX5, HMG20B, AC022154.1, CDC42EP3, CD72, CCZ1P1, IMPDH1, ENSG00000167807, ELOVL3, DOC2A, SNHG29,
AC009951.5, ENSG00000256552, VPS37B, PC, ENSG00000245750, AL583722.2, MYCL, C4orf36, TMEM208, MIR153-1, ENSG00000259717, STK17A, DYRK1B, RPN2, ENSG00000282827, SLC27A5, CCDC152, SGPL1, STAT5B, EPB41L4B, GALC, TEAD2, BCAR3, WDPCP, AC026585.1,
LINC00943, TBC1D25, SLC25A1, MRPL21, PPP2R5B, PRRG4, CHDH, ENSG00000230438, PROCA1, ABCD4, ENSG00000260007, ULBP1, MYOZ3, ENSG00000257767, ENSG00000272969, MIR5708, MCTS1, LSM14A, CHMP2A, ENSG00000246263, DYNLT2B, TRAPPC5, AL592430.2, ERC1, RBBP8,
RIC8A, MAP2K5, LOC101928893, RNASEL, AC005614.1, HSD17B4, EOGT, SIGLEC15, TXNDC9, USP2, ENSG00000250538, LATS1, IL18R1, AZI2, DCAF6, ZFP1, CDH2, REV1, AC254633.1, AC034198.2, BOD1L1, COL1A2, PRMT1, ENSG00000254233, ACSM1,
AC074286.1, ENSG00000235237, SP140L, AKAP17A, KPNB1, HNRNPDL, SLC7A7, SKAP2, ZNF146, PSMB9, AC018680.1, ADGRA3P1, CLNK, HECW1, CALB2, SRCAP, MSRB1, NCAPG, CFAP161, GSKIP, ENSG00000225513, AC005586.2, AC113192.3, TMEM64, NUAK2,
STK35, EP300-AS1, AL442128.2, DPF2, ANKRD16, CELSR1, DAW1, ITGA3, CCDC88C-DT, DGUOK-AS1, CEP170, RNGTT, CWF19L1, HINFP, SCLY, ADAMTS14, CCDC124, LMAN2, TNFRSF10B, MIR3913-1, SH2D6, LINC02777, PKIB, MXI1, SH3D19,
COPS6, ENSG00000260806, ZNF764, AL033528.2, MICOS13, CHODL, RPA3, ELMOD2, ENSG00000267552, GPHN, KAT7, HOMER1, CDC42SE1, RAPGEF3, ENSG00000269961, FUT9, ACTN3, CHRNE, EARS2, CBX4, SRSF11, NFE2L1-DT, FAM81B, CPN1, POLR2D,
ENSG00000253125, CTSV, TMEM209, PLGRKT, LSM4, THAP1, MFAP4, TEDC2, ENSG00000139323, ENSG00000260173, UBAP2L, IL6, ZFYVE26, CHN1, SMIM19, KHDC1-AS1, DNAJB4, RNF115, PRICKLE1, CCDC181, CACNA1B, CDH26, TRAPPC13, GREB1, AC022201.2,
ZNF875, PLXNC1, EBNA1BP2, ZNF775-AS1, AL451007.2, RNU1-38P, ABCA7, PKDCC, RPP14, ZFP36L2, FO704657.1, ZNF121, RN7SL832P, ZNF575, LINC01893, SPMIP5, INHBE, ENSG00000278966, CFLAR-AS1, RBMS3, SLC30A6-DT, CPTP, NDOR1, AC019209.1, INTS8,
ENSG00000248351, MIR4259, MON1B, HID1, SPHK2, ENSG00000232354, CTBP2, TRPC7, FAM181B, PUM1, KXD1, MRPS31, ANXA1, PEBP4, SERTAD3-AS1, MANBAL, CREBL2, AC069185.1, RBMXL1, CEBPD, SLC33A1, C1orf116, UBAP2, THBS1, PRKACA,
ENSG00000151327, RGS20, TMEM18, LOC101929566, ENSG00000257379, TRPA1, ENSG00000228512, RASA3, TARDBP, LINC02493, NFKBIZ, KLHL11, CAV2, MIR762HG, RPL22, TMA16, CDC34, SMAD4, GLI3, ABRAXAS2, ARL9, SPRYD7, ZFP57, HCG18, SMARCAL1,
FKBP2, MAST4, ENSG00000267268, RPL18, FERRY3, CLUL1, STOML1, ZFAND6, MEGF10, ABHD14B, TMOD2, SPAG8, H2AC8, MAD2L1BP, SNORD95, BMP3, ENSG00000268858, MRPL9, ENSG00000280035, LIPG, REXO1, LINC01775, MBD1, ZNF516, HSCB,
DUSP11, ENSG00000280161, MED12L, MAPKAPK3, KPNB1-DT, KCNN2, DOC2B, PICART1, DUSP4, CDK5RAP2, LZTS2, TADA1, ZNF517, RHOA, MRPL27, SLC43A1, DDX1, PPP1R11, SON, TRAJ6, HSP90B1, CCDC163, PLXDC2, AL450313.1, FAM174A,
NKILA, EHBP1, ENSG00000235513, ITFG2, TSSK3, HDHD5, AC025766.1, RBIS, ZNF574, PPIF, PDE2A-AS1, LOC124904890, APOL3, PIK3R5, CCDC57, SDHAP1, FLJ38576, RN7SL229P, SACK1E, DAB1, IPO4, SMS, ATP5MF-PTCD1, FASTKD2, PHKG2,
RCBTB2, AC107072.1, COG3, LPAR6, TSSC4, SLC66A3, LLGL2, TMCC1, STK10, EIF2B1, ENSG00000230690, NAA35, UNC45A, PPP2R2D, CORO1C, PARAIL, IDO2, DLGAP4, RRP9, RABGAP1L-DT, ZWILCH, ATF7, TEN1-CDK3, TSPY26P, SYNPR,
F5, IFT122, TNFSF12, POFUT2, AC106874.1, CFAP36, CLSTN1, HSPA12B, MGME1, NSD3, YIF1B, BRPF1, SERPING1, FAR2, CDKL3, LOC105370969, ENSG00000280916, LAMC3, ZNF292, RNA5SP190, PAX2, TAF10, TPM4, EPRS1, EIF3B,
PCGF2, DEPDC7, DLEU2, PRELID1, GON4L, AL136307.1, AC087239.1, NDUFS4, PCDHA12, LINC02724, NOXA1, ARMC9, TAB2, PIH1D2, NLRP12, STRIP2, AC135050.3, CCDC122, RPL15, AL627171.1, DNAJC25-GNG10, RNF113A, ENSG00000198948, AC125494.1, KIAA1671,
AL163953.1, PRDM8-AS1, CAMTA1, PRMT8, DIS3, TMEM143, MIR6076, GNAQ, MRGPRG-AS1, CWC27, C3orf36, ORAI1, AP3S2, GALNT3, SRARP, ENSG00000249249, IARS1, NOC3L, CDCA7L, ENSG00000225216, ENSG00000111671, FKBP10, AC121761.2, CMKLR2, TERF1,
BIRC6, ENSG00000233797, CHMP4A, ANGEL2, CCDC78, WHRN, SH3PXD2B, LIPA, TFEB, RNF149, TSC2, NUDT21, CLK1, MBD6, RPS15, AC243960.1, CEACAM1, SEPTIN10, OCIAD1, ENSG00000259474, AC108025.1, TRDMT1, RHPN2, RAB31, LAP3,
CALCOCO1, ZNF233, SAFB2, MTCL1, PTOV1, LMTK3, SHANK1, ENSG00000239523, C12orf75, PLOD1, ENSG00000224032, CENPU, KATNIP, KAT6B, EVC, ENSG00000255432, FAM76A, ENSG00000105793, ENSG00000279753, PYM1, ENSG00000197536, EOLA2-DT, LCP2, AL513327.1, ENSG00000204860,
PCOLCE-AS1, PPT2-EGFL8, GAL3ST1, SSC4D, CHST8, SNRPB2, AP001972.4, AC066612.2, RIPOR2, NPR1, ZNF747-DT, CLCN3, TMEM25, MIR512-2, ZACN, NDFIP1, SYPL2, MT-TP, LINC02324, SEC22A, FZD1, MALRD1, CRTC2, COL9A1, SYK,
CRYBB2P1, ENSG00000256969, NAV2, ABLIM1, RNU6-397P, ENSG00000227540, MSTO1, TRBJ2-2, KANK1, MZT2A, JADE1, AGK-DT, PAFAH1B3, VIPR1, RNU7-27P, CFAP251, ENSG00000224167, AL139384.2, ENSG00000241767, CFAP74, CATSPER4, AP002770.1, PFKM, EMC2, STAG3,
PCED1B, TVP23A, TBC1D14, ISG20L2, LOC105377134, ADAM11, YWHAG, AC004825.2, D21S2088E, GPR108, AKAP1-DT, C8orf33, IER3, AJ009632.2, SEZ6L, TMEM14B, ENSG00000279393, FARS2, TBPL1, UBE2L6, ANAPC11, CDC20B, ITFG2-AS1, ENSG00000249423, C20orf203,
ZBTB44-DT, ZNF780B, ENSG00000230084, HHEX, TARS3, SCARNA3, ENSG00000214077, GVQW3, CCN1, MROH5, SPAG6, EXOC5, DNAJB13, BOK, ALG6, GLUD1P2, RSL24D1, TBC1D12, SLITRK1, MAML3, METTL21A, SLC4A1AP, ZNFX1, FAM131B-AS2, ENSG00000197099,
MIR4733HG, KLHL6, KLRG1, FEM1C, MCM3AP, PGBD1, CDYL, CASTOR3P, TTC5, SAFB, MFAP3, ZKSCAN8, ETFDH, KIF12, AC121757.1, FBF1, EVL, ENSG00000215154, HNRNPU, CPSF7, SLC39A3, AC013394.1, ZNF433, MIR1538, MMP17,
PRRC2A, SMG1, DANCR, WIPF2, ENSG00000255104, CENPA, ZSCAN26, AC073314.1, FBLN2, LGALS8-AS1, LINC00261, FGF18, SAXO6, UBE2W, BLOC1S1, CCDC90B, AC002128.2, ACYP2, B3GNT7, PKN1, MFSD8, GPR141, MEF2C-AS2, C19orf25, SCML1,
ZNF621, FGFR2, LOC124902727, AL049536.1, ENSG00000228791, ADARB2, CER1, DRAM1, NID1, ENSG00000279259, RCE1, NFIA, FGFR3, SVOP, PRC1, ZNF140, WSCD2, IQSEC1, ZBTB25, HOXD10, PPP4R2, AC010997.5, LINC01499, TEKTL1, ENSG00000227799,
PACS1, HNRNPA2B1, LAMB1, TES, PHF12, ZAR1, IGSF9, COL14A1, CLPS, PRPF40B, MTSS2, DBP, ARID3B, CELF3, PIWIL4-AS1, C12orf76, ERV3-1, ENSG00000228340, USP10, LAMA2, NSMCE3, ENSG00000281566, FER, POLR3E, RFC1,
B4GALT5, PCNX1, ZNF436, ATP6V1A, AC013437.1, ENSG00000250061, CNOT6L, RSBN1L, KCNMA1-AS1, ENSG00000188185, SLC19A2, LRRC77P, AC025271.3, FOXN2, FLII, EMC9, CDKN3, CTNS, SLC26A6, NUSAP1, FCHO1, LRCH4, RFESD, ELP5, HECTD4,
CBX3, SPMIP8, HIGD2B, ORC6, FLYWCH2, FASTKD1, GRAMD1C, HHATL, RBL2, PACSIN3, TSPAN18, NKAPP1, AP003354.2, KYAT1, ENSG00000264057, SAMHD1, LTBR, SPP1, DISP1, ZFP82, RNU6-270P, TRIM2, LINC01426, ZMAT2, RPL30,
TMEM14B-DT, MIR4437, NPY1R, SLC25A22, MIR1245B, EML1, TRABD, BEND5, AC015813.1, ARAP1, LRRC40, WARS2-AS1, GTF2A1, ARHGAP26, TRIM67, CR1, URB1, RAB3GAP2, BMPR1B, INTS5, HSD11B1L, NRDC, EIF4EBP3, P3H4, RPAIN,
ARTN, DKKL1, ENSG00000259826, DNTTIP1, ENSG00000280571, LINC00838, CD9, AC008522.1, RNU6-1233P, EIF3A, CASTOR1, ARHGEF10, ENSG00000280987, PICK1, PEA15, UBOX5, AL162258.2, RAD18, SLC35A4, BTD, MKNK1, NRXN1, RNU4ATAC, RPH3AL, EPS8L1,
ITGA7, RPL32, PEX10, NECAP1, BAIAP2L1, ENSG00000244286, UBALD1, PAN3, AMACR, FAM111A, B3GALT6, TPM1, PCDHB14, H2BC4, ENSG00000234026, MAPK7, RITA1, COL18A1, NSL1, ENSG00000242242, ZNF43, ENSG00000227946, ENSG00000280168, GSTCD, ANKRD11-AS2,
IGFBP4, WDR90, CAP2, HAUS7, ENSG00000265118, UBN1, CEP89, ZNF320, LRRC14, ZNF503-AS2, ACCS, NPDC1, AL138762.1, MYL6, TGFBR3, LINC00869, LGALS8, ZNF91, ENSG00000259475, TNNT1, AC002470.1, TMED10, SUMF2, ENSG00000261575, CRK,
ENSG00000186369, STARD3, ATP10B, DPYSL3, FABP6, FAM133GP, PAIP2, ATN1, TLE5, PLIN5, RPS16, CCR7, MTARC1, TSPEAR-AS1, AL109945.1, CAMLG, BIRC3, ENSG00000232202, RPL24, ENSG00000248926, PRRT3-AS1, ELAC1, NRXN2, CNPY4, DNAJB2,
PCNA, EPM2A, SMIM15, TNFAIP8, TAF9, CCDC71L, AC097716.1, GNPTG, KRABD3, DMPK, SCNN1A, PGPEP1, TM2D3, ABCA5, ENSG00000233008, SOD2, H2AC12, POLR3C, DNAJA4, CIMIP5, SETD6, PAXBP1, VIRMA-DT, ENSG00000234678, ENSG00000283590,
STX16, INTS4, EAF2, PTPN12, TSLIG3B, NFKBIL1, RGS12, CCT6A, MAGI2, RNA5SP456, AC012615.1, NAGK, ENSG00000250666, RAI14, PYURF, HOOK3, MIB2, PSMA3, DLG4, CNMD, ADAMTS5, FAM50B, LMF2, AC211433.2, JPH4,
DMC1, FRG1HP, ENSG00000233529, BAMBI, C11orf98, ATP5MGP3, LOC105370532, ZNF451, NFATC4, DRAM2, CARD10, TADA3, MBP, NAA38, RFX3, LINC01097, ZNF271P, AC019257.2, MLST8, RALB, SNF8, ESRP1, ZBTB7A, RPS20, SMC3,
RNU6-844P, CERS5, BMS1, REEP5, ESCO1, ENSG00000237021, GSK3A, POLL, STX16-NPEPL1, FRMD4B, BTBD1, APH1B, BIRC7, LAYN, ENSG00000227775, RRAGA, ZNF385A, ETV2, SERPINB6, RCBTB1, ZNF841, AP000879.2, KCMF1, ENSG00000249460, ARL6IP6,
UROD, PGLS, ENSG00000270347, FBL, ENSG00000230530, BTF3, TPRA1, PLPP3, TRPM8, SFI1, DGLUCY, MRPL58, POU6F2, SLC35E4, MBNL3, HNRNPA3P8, FHDC1, MTERF1, ENSG00000232057, MED24, GPR78, ENSG00000162840, H2AC14, CADPS, ENSG00000233720,
ALDH3A2, MARK3, HDAC7, ZNF333, RAPGEF6, TUBA1C, MMACHC, UBFD1, CMTR2, THAP7, AC009560.1, DIXDC1, LZTR1, PROM2, SELENOM, ENSG00000231827, NEFM, POGK, CILP2, AP001178.1, SETX, TXNL1, HIP1, SFTA1P, MRPS11,
ACE, RANBP3-DT, ENSG00000246100, RPL29, DYNLL2, RNU1-1, HLCS, ENSG00000265342, C5orf47, CT75, MTFR1L, SLC25A13, AQP3, DNAJA4-DT, CCDC171, AFG3L2, KCNC4-DT, CRYBG2, SBNO1-AS1, PCID2, SGIP1, GSAP, PHLDB2, SPAG5, URGCP,
C11orf52, POLR1B, RPL24P3, STAG1, XRCC2, LOC124904535, AP2A1, TBCA, ENSG00000250341, LINC01235, CREBZF, PIAS3, LOC101929408, NIN, ENSG00000231441, NADK2, TBCCD1, ZNF343, LAMTOR5, CACNA1H, TFAP2A, HOXD13, PLEKHO2, DOHH, RAB38,
AP1S1, ERP27, AL138767.2, RNA5SP194, CENPO, LOC124900209, ENSG00000264289, ITGB5, SNRNP27, ENSG00000254509, NUP54, SOCS7, RNF122, DTWD2, DPY19L2P1, TMEM200B, AC009480.1, MRPS9-AS1, MBD5, CBX5, CH25H, HSP90AA1, ENSG00000228327, POLR1E, LTBP4,
DNASE2, PLEKHM3, PAQR3, LENG9, FYTTD1, HELLS, AC008686.1, EDF1, ENSG00000279799, RTF2, EPG5, CSPP1, UNK, RPS12, KBTBD2, RDM1, ENSG00000246560, GALNTL6, FRS3, PBX1, EML4, ACAA2, NIPSNAP2, BPNT1, KIAA0753,
ATAD3A, C2CD4B, PLRG1, CNIH3, BRF2, ENSG00000226644, SRSF2, PGAM1P5, RAB8B, SERHL2, RAB27B, MAP4K3-DT, CCDC86, ERMP1, LINC01574, KDM8, ENSG00000278292, VTI1A, ENSG00000280440, ADNP, TTI1, NRM, ENSG00000233672, RN7SKP122, CUZD1,
RAB21, CA15P1, MAPKAP1, CCDC12, ENSG00000280400, AL117378.2, TFDP2, MAGED1, CFAP20DC-AS1, UBTD1, OR51I2, SGF29, SCAF4, C22orf46P, RPL26, HMBOX1, SNX14, ENSG00000259068, STUM, TIMM23, EGLN3, MRPL3, CS, VDAC2, SNORD45C,
LOC124900559, MAP3K9, CBR3, CDC42EP1, NGDN, DDX31, TUBB8, ZNF793-AS1, COX16, PABPC1, KLHL5, VPS39, ZNF721, ENSG00000260093, ENSG00000258311, SELENOH, SPO11, DUSP7, RNU7-60P, ZNF107, ABCC13, ZNF580, ANO10, PACRG, MRPL40,
PBXIP1, TTLL12, CDKN2AIP, ZNF644, TEX14, H2BC18, AL662844.4, ADAMTS6, SULT2B1, CDX2, ENSG00000258957, AC137630.3, TGIF1, ARHGEF17, NPAT, TOMM34, ADAT3, ZNF561, DIAPH3, PTGES3L-AARSD1, AL592164.1, CCNB2, SMARCD3, DDAH2, ENSG00000141858,
INHBA, PGCKA1, ACP7, VPS37C, PCBP3, SEPTIN4, SMIM12, SGK1, LETMD1, ATP6V1G2, LOC105371773, ATP6V1H, AC128709.1, PRKAB1, SNW1, ZNF660, EFHB, RPL7AP5, EIF2AK3-DT, CEMIP2, FBXL5, DOCK7, USP14, CACNA1G, PLXDC1,
AC019131.1, ICAM1, SPTY2D1, NRAV, ST3GAL3, AC005972.1, MYEF2, LOC124901405, ATP5MF, ENSG00000236021, FLT3, LDHC, RASSF7, TBX15, RPIA, MAPKAPK5, CARF, FBH1, URB2, ENSG00000277524, TRBV30, HILPDA, ZNF684, APTX, MED21,
AC106028.2, TMEM11-DT, IFT70A, ZNF182, TCP11L2, DEK, RNU6-89P, MAP3K6, ENSG00000216621, POU2F3, BRME1, DARS1, SLC8B1, LCA5L, LINC01108, APOBEC3F, LOC105370489, AC106789.1, THAP4, PELP1, NCKIPSD, TSGA10, RPL38, INTS3, PTGES3L,
AFP, RNVU1-17, HMGB1, GTPBP2, DNPH1, AC093607.1, ACBD5, RPL34P27, HPD, HDLBP, PGM1, LINC00323, SCNN1G, MSH2, MIR3912, SNX7, SNORD12C, TLCD5, TNFRSF8, HMGN2, SNX17, ENSG00000255992, PPDPF, ANO6, PPP4R4,
C1D, MSI1, RNF227, CIT, AC022613.2, ENSG00000273004, ACTB, SH2D3C, EIF1, DYRK4, ENSG00000164616, CSNK2A1, ITIH5, ENSG00000236888, NELFE, ENKD1, SAT1, ECH1, DNAJB5, RNU6-883P, NUFIP1, MSL3P1, HSPE1, HDAC11, TJP2,
SPOCD1, ABCD3, ACTR1B, GPBP1, PMS2P3, ENSG00000220804, RUVBL1-AS1, DYNLL1, CLMAT3, ST3GAL4, PTPN1, ENSG00000226853, GDAP2, NOL4, ZDHHC23, SNORA57, ENSG00000262633, ENSG00000279446, SELENOW, AC090115.1, PAF1, MINK1, TDRG1, COL16A1, ZNF10,
CACNG8, EPHA10, SCAMP1, SDF4, RAB30-DT, RNF182, AL049780.2, SLC22A7, ID1, EYA3, FOXP4-AS1, NKD1, SULT1C2, SMPD3, HIST1H3B, AL596094.1, ENSG00000237923, TGFBR2, GRAMD1A, ARHGEF16, ABHD10, PRAG1, ENSG00000258665, AL513314.1, AL355297.3,
RCAN1, ADAM28, BET1L, ERI1, PHYHD1, ADAM17, PKN2, CTSA, SEPTIN9, COQ4, LACTB2, ANKRD23, EXOSC7, ARHGEF3, HIP1R, TIMP4, EPHA1, UBE2E1, PHKB, BLTP3B, GANC, DAGLB, AC011498.1, OSMR, JMJD4,
SPATA13, TAF3, FNDC1, TUSC3, RBM5, RNASEH1, NT5C, C21orf58, SNX5, DPM3, TRIM21, ENSG00000223745, ENSG00000250770, LINC02522, ENSG00000232104, PRELP, CASC3, UBA7, PACRGL, EFCAB10, SLC30A7, EPHA6, CNTNAP1, NDUFV1, AC079174.1,
VPS26C, LLPH, BCDIN3D-AS1, PRCC, ENSG00000158169, ARHGAP42, CKAP4, ZDHHC21, TOMM40L, DROSHA, ENSG00000234535, CSNK1G2, MRPL53, SMIM20, XPO4, DDX25, LMBR1, SEC14L4, DGCR8, SCARNA2, ZNF808, ZBED11, NEURL1B, KCNIP2-AS1, ARFGAP2,
ENSG00000270874, BCL9, AC103724.3, SHFL, LMAN1, ENSG00000232022, RIOX1, SLC12A5-AS1, TIMCC, LOC105374971, BOP1, ENSG00000262001, MYNN, GH2, FHIP1B, PIGBOS1, GCFC2, ATIC, SLC2A12, C2orf69, PEX12, ATP5PF, AC008033.3, RELT, SOCS2,
PDRG1, ENSG00000223503, MICA, ENSG00000280778, ENSG00000267047, PTGIS, CDH10, GINS3, ARHGAP17, SLC30A5, PDIA6, CDK11A, HYAL2, SLC25A29, ENSG00000272192, SNED1, BHLHE40, ENSG00000229862, RBM23, EFCAB7, SRSF4, STX1B, ARHGAP31-AS1, ACVR2B-AS1, CLPB,
TCN2, ZMYND8, CANX, ENSG00000188280, TMEM69, ANKS3, HDAC1, MTX1, PNPLA6, NR1H2, OPN5, RCC1, CNOT9, AC091062.1, PPIB, RIPK1, CKMT2-AS1, SLC2A9, SSBP1, GLOD5, PNRC2, NUP43, GNS, TMTC2, SNAPIN,
SETD2, SYNJ2BP-COX16, TBC1D5, AP1G1, ZNF701, ZNF503, GADD45B, GUSB, SHROOM3, LMBRD1, RASSF5, POLR3K, HAS2, COPG2, AC118553.1, EMILIN2, SLC27A4, SEC24B, ENSG00000223546, MARK2P5, PRKCB, ST6GAL1, CDK14, ENSG00000237193, LINC00922,
MGAT1, SMG5, PARN, CDK2AP2, MIR3188, LOC107984010, VOPP1, AC084018.1, ENSG00000271040, RBM39, IL34, MOCS1, OGA, EPOR, KIF20A, LOC102724637, SLC15A2, RARA, CIC, MRTO4, PDCD2, CRMP1, LINC01275, TULP2, LINC01690,
DOK4, VPS36, ZNF783, HSD17B12, GALNT6, CFAP418, PCSK1, LRRCC1, GALNT12, ANAPC15, ENSG00000259319, E2F3, RPSAP62, TRAPPC4, CAPZA2, LRRC8B, HEATR6, ENSG00000267110, ENSG00000234476, NPEPPSP1, AVPR1B-DT, MAGI1, VDAC1, FLT1, ENSG00000177337,
LINC01134, WDR7, CCDC144CP, AP001363.2, USP19, ARL6IP4, CLASP2, GPBP1L1, CHRNA2, HMMR, SLC22A20P, LOC124902045, NBEA, ANKDD1A, MSX1, IL17RB, ABHD17C, ENSG00000264920, MAPKBP1, ZFAND3, ZMYND11, TMEM91, NOXO1, IGLV6-57, ADA2,
BOC, AC099314.1, ZNF770, TCF7, CSTF3, AL357033.3, FAM168B, TNRC6C, SNAP47, SOX15, TMEM135, TFPI, SDHD, IARS2, EMC4, ENSG00000280283, GFI1B, TMEM167B, TTC6, POLI, PRIMA1, PIH1D1, AGO3, PTPA, MIR5091,
ENSG00000261496, CCDC32, ITGAV, LIMS1, MAP3K11, STUB1-DT, PSTK, DDX42, METTL16, AGBL5, SYT1, HAUS5-DT, AL358933.1, TBC1D32, PTPN2, TRIM9, HDGF, EFNA3, THEM4, LINC01583, SLC25A16, SOAT1, SP5, CC2D2A, THY1,
IFI30, MAPK10, SLIRP, PARK7, PTPRD, SESTD1, MPLKIP, MIR320C1, PHYH, SIAH2, ENSG00000240777, TMEM11, POMP, PANX1, RNU4-63P, AC004702.1, UBE2G1, STX17, MTERF2, AP003119.3, UBASH3B, H2BC15, HLA-F-AS1, RNU6ATAC32P, CNN3,
AP5Z1, AC007448.3, C9orf40, ENSG00000260493, LINC02756, NABP1, NIBAN2, LOC124902860, IBTK, MRPL39, LINC02593, ANP32E, AFF1, AGK, CCT3, P2RX2, PUDP, RFFL, ARL14EP, FBXO31, RAB6A, UBQLN1-AS1, TDG, RB1, ENSG00000234567,
WRNIP1, PHF8, AL137071.1, ACOT11, TCP1, LIX1L-AS1, ENSG00000234663, TCF7L2, CCDC8, EGFL7, ARID1B, ARRDC3-AS1, MAT2A, ENSG00000242736, TMEM167A, ALDH3A1, BBIP1, H4C16, FBXL9P, ATOH1, ZNF219, ZBTB42, AC005696.1, AC016405.2, DNLZ,
TNFRSF10C, AARSD1, SKIC8, KIT, DCAKD, SNHG33, ATF7IP2, ENSG00000267001, ACOT13, ENSG00000237436, AC114401.1, ZNF664, AC008060.2, ATXN7L3, FBXL15, OIP5-AS1, SRP14-DT, SENP3, SESN1, AC245014.3, AP2A2, Z82244.2, SLC37A2, GCNT1, SYT17,
SPART-AS1, CEP250, ZCCHC4, ENSG00000149557, HTATSF1, HADH, FADS1, SRSF10, ENSG00000264538, ENSG00000278901, RNY3, ENSG00000227110, BOLA1, MIGA1, KLF10, TTYH1, NANS, SPACA5, ENSG00000227398, OR51C4P, LOC124901355, EIF4EBP1, DPM2, AC092807.2, TIGD5,
FLJ16779, ZKSCAN2-DT, MIR596, ZNF79, ING2, AC010547.2, ALKBH5, PLCB2, CRABP2, ENSG00000259424, ENSG00000272086, SGK3, PPIL4, VPS33B, PTPRZ1, HNRNPC, ENSG00000255401, EPS8L2, ENSG00000115239, AAR2, ENSG00000238287, ENSG00000233509, SPRED1, AC015967.1, APOLD1,
FBXL3, RASAL2, GTF2H4, KIAA0408, SCHIP1, YKT6, TBC1D8, AREL1, HBS1L, ENSG00000223813, AC016831.1, GGA1, TMEM144, SRC, PMF1-BGLAP, SNX13, ENSG00000257155, PTPN23, EDIL3, AC099508.1, ENSG00000105889, SLC35E1, DNALI1, RASGRP1, FAM78A,
LINC01126, ZNF709, SEC23IP, SH3BGR, SPATA17, MARCHF6, DDRGK1, PATL1-DT, GGA3, AC007879.3, G6PC3, TMEM267, BEST3, TGDS, ENSG00000196951, ENSG00000260774, APBB2, RPRM, ENSG00000255730, PARP8, LRRC31, FAM114A2, ZNF25-DT, DNTTIP2, FBXO38,
DPY19L1, CCND1, PSAT1, AK6, DDX19B, ENSG00000253434, GFRA1, OXSR1, CARMIL1, RNA5SP107, ENSG00000272888, NHLRC4, KDF1, ATP8B4, VSTM2A, WDR45B, PTCD1, AC243571.2, GFUS, FGF12-AS3, FBXW7, LINC01788, EDAR, RNASE9, OSER1-DT,
AKAP13, TAF6L, ITPR1-DT, MIA2, MALSU1, GRIK4, CYP4V2, MIR4449, AHNAK, NR4A1, ENSG00000254635, CCDC80, TTC8, ARK2N, DAZAP2, ENSG00000231991, CAPSL-DT, HIF1A-AS3, L3MBTL2, AL390860.1, C5orf63, ECT2L, MIR7-2, ENSG00000231566, ZGPAT,
AC092807.3, NRL, PLXNB2, LINC01730, SLC43A2, PPP6R2, ZNF599, NCOA7, HACL2, STAT6, NUP98, TNFAIP2, DYNLL2-DT, COMMD2, LINC00467, PHAX, PALS2, RACGAP1, CYB561, AQP7, TRPM7, ENSG00000280277, EXD3, DHX32, ENSG00000186301,
ANKMY1, ENSG00000259164, UPP1, MRRF, ENSG00000235363, KRTCAP2, LEMD2, ZBTB9, EXTL2, C17orf58, RNU1-8P, SHISAL2A, LOC101928389, TCTA, ATP5F1A, TREX2, OCIAD2, ARMC7, POLR1G, SLC14A1, RCOR3, ARL2BP, SLC35A2, ACOT2, TFRC,
FOXJ2, XRRA1, CTTN, SERP1, TNRC18, ENSG00000246889, TENT5B, TIAL1, PROSER1, IKBKE, NMRK1, ENSG00000224040, PDSS1, CCDC60, ENSG00000242136, AC144450.1, JRK, BARHL1, ACOX1, COTL1, TIAM2, NUMA1, CFAP410, ANLN, KIAA1328,
CRLF3, NDUFB7, RGS9, SLC44A2, AC134772.1, PNPO, FBP1, HDAC10, EBF4, ZNF512, ENSG00000258186, PCDHA4, SMARCE1, TEPSIN, C1orf174, LOC101928053, IL4R, ATG16L1, PJA2, ENSG00000224358, ZNF484, NECAB2, BCAT2, AMPD3, AURKC,
ENSG00000267280, AAGAB, CALCRL, FGF7, CXCL6, SLC49A4, RPRD1B, CAPN5, USP37, NAALAD2, COPZ1, MIDN, TUT7, TGIF2, FAM138E, AJUBA, TANGO6, RBBP9, CDKL2, TSKU, KIFBP, THBS3, SRRM1, DDHD1, ENSG00000253133,
MRPS6, LUC7L3, PTPRR, FSCN1, VILL, QSER1, DNAL4, GGA2, ZBTB41, ODAD4, PIGC, DGKA, ZNF519, ENSG00000215464, ZNF432, RPP38, ENSG00000244479, SLC38A2, PGBD2, ART3, RHOBTB3, ARHGEF40, ITGA6, METTL8, CCDC106,
ENSG00000257191, ENSG00000270761, LOC105372705, TPMT, AC090826.2, MSMP, ENSG00000255254, MAEA, RGS5, MARCHF10-AS1, LDLR, SPIRE2, RNPC3-DT, WRAP53, AC005753.1, CD59, PCED1B-AS1, LINC00877, TRUB2, HNRNPM, LIMD1, AC130710.1, RBM14, UBE3A, MRPS27,
ANKS1B, KSR2, SPCS1, STK33, ENSG00000229046, LOC105371899, NXN, ENSG00000233203, LINC00540, PYCR3, CEP295, ALPL, MOSMO, ENSG00000249240, TBC1D4, EPM2AIP1, FAM13B, RAB40C, FUOM, FAAP20, IPCEF1, ENSG00000263585, ZNF462, RPS6KC1, AL162595.2,
HSPG2, ARMC12, TSEN34, C1RL, STK32B, CDK18, RHBG, MPZL3, STMN3, RPL17-C18orf32, ENSG00000279122, ENSG00000261423, AC027449.1, RRP7BP, VPS9D1, ACBD4, ATP23, ENSG00000280046, MYO3B-AS1, COX8CP1, TTC23L, DNAAF4, MGAT4B, ENSG00000226608, RNU5F-1,
DPY19L3, MIPOL1, MTG2, ENSG00000254100, PKIA, CCDC169, SRPRB, ENSG00000228015, SCRIB, PGAM1, TNRC6B, CCDC136, LRRFIP2, SHPK, AL358790.1, ENSG00000260233, ENSG00000224263, SHLD3, SH3BP4, NR2F1, INAVA, MSANTD2-AS1, RHBDF1, TMEM132A, HDAC2,
ZBBX, DYNAP, NUP93, LEFTY1, ELP2, GPAA1, SCTR-AS1, SMARCD2, APPL2, ENPP3, RINT1, CLBA1, LINC01551, SLC25A51, ZIC1, MRPS15, TKT, CMTM4, ZNF391, NUDCD2, EMSY-DT, TTC39A, KCTD15, DUSP13B, ENSG00000258376,
RAB19, AP000786.1, THADA, LOC101928266, MT-ND6, CNOT7, RPL18A, H1-5, IL11RA, CLIC1, ACAP2, MET, SNHG5, WASHC4, EEF1AKMT3, CGA, DCBLD1, GCSH, MTERF4, MHENCR, LINC03015, CFAP221, CNOT12, AL139412.1, RNA5SP242
